Organism: Homo sapiens
Source: Harmonizome dataset DISEASES Text-mining Gene-Disease Association Evidence Scores
Set type: disease
Association: gene-disease associations from automated text-mining of biomedical literature
Measurement: association by text-mining

Genes (13):
- KRT4 (keratin 4)
- KRT13 (keratin 13)
- KRT2 (keratin 2)
- KRTAP11-1 (keratin associated protein 11-1)
- KRT6A (keratin 6A)
- KRT9 (keratin 9)
- KRT6B (keratin 6B)
- KRT86 (keratin 86)
- KRT1 (keratin 1)
- KRT16 (keratin 16)
- KRT10 (keratin 10)
- CCNE1 (cyclin E1)
- KRT14 (keratin 14)

Gene list: hereditary mucosal leukokeratosis
A skin disease characterized by a defect in the normal process of keratinization of the mucosa. (Human Disease Ontology, DOID_0050448)
